Organism: Canis lupus familiaris
Source: Gene Ontology annotations
Aspect: biological process
Further genes annotated only to more specific terms: 1038
Evidence codes: IBA biological aspect of ancestor; IEA electronic annotation

Genes annotated directly: involved in, IEA (85):
ADGRV1, AGRN, ALX4, APLP1, ASCL4, ASCL5, CASP8, CELSR2, CER1, CSF1R, CTNS, DLG5, DLL4, EDA, EIF2B2, EIF2B4, ENPP1, EPHA2, EREG, FGFR1, FMR1, FOXC1, FOXC2, FOXD1, FOXD2,
FOXD3, FOXE1, FOXE3, FOXI1, FOXI2, FOXI3, FOXL1, FOXP1, FOXP2, FOXS1, FRAS1, FXR1, FXR2, FZD3, GATA6, GDF3, GDNF, GSC, HES5, HGF, HNF1B, IFT54, INHBA, INSR, JAG1,
LOXL3, LRRK2, MKKS, NEK8, NKX2-1, NKX2-4, NRG1, NRG3, NTRK3, NUP133, PAX4, RBPJ, SCN5A, SHH, SLC2A10, SLIT3, SPRY1, SPRY2, SPRY3, SPRY4, TBC1D23, TGFBR2, TGFBR3, TGM1, TIGD5,
UBE3A, WDR11, WNT10A, WNT10B, WNT2, WNT2B, WNT3, WNT3A, WNT7A, WNT7B

Genes annotated directly: involved in, IBA; IEA (7):
- TLX2 (T cell leukemia homeobox 2)
- TLX1 (T cell leukemia homeobox 1)
- NRG2 (neuregulin 2)
- SOBP (sine oculis binding protein homolog)
- RAI2 (retinoic acid induced 2)
- TLX3 (T cell leukemia homeobox 3)
- GH1 (growth hormone 1)

GO term: animal organ development
Development of a tissue or tissues that work together to perform a specific function or functions. Development pertains to the process whose specific outcome is the progression of a structure over time, from its formation to the mature structure. Organs are commonly observed as visibly distinct structures, but may also exist as loosely associated clusters of cells that work together to perform a specific function or functions.
Identifier: GO:0048513
Synonyms: development of an organ; organogenesis
Parent terms: is a animal gross anatomical part developmental process
Child terms with annotated genes: kidney development (109); placenta development (25); brain development (228); sensory organ development (198); heart development (218); muscle organ development (82); gonad development (67); animal organ morphogenesis (332); respiratory tube development (26); lung development (25); pancreas development (23); animal organ regeneration (2); biomineral tissue development (25); skin development (100); maintenance of animal organ identity (3); hematopoietic or lymphoid organ development (20); embryonic organ development (145); gland development (79); animal organ maturation (9); genitalia development (8); cartilage development (43); convergent extension involved in organogenesis (1); uterus development (5); urinary bladder development (1); bone development (56); trachea development (1); mesenchyme development (104); adipose tissue development (10); gallbladder development (1); ureter development (5)
